# glycogen storage disease IXD

Organism: Xenopus laevis
Source: Alliance of Genome Resources disease annotations
Evidence codes: IEA electronic annotation

A glycogen storage disease IX that is characterized by X-linked inheritance of variable exercise-induced muscle weakness or stiffness that has material basis in mutation in the PHKA1 gene on chromosome Xq13.

Associated genes (1):
- phka1.L (phosphorylase kinase, alpha 1 (muscle) L homeolog): implicated via orthology, IEA based on PHKA1 (Hsa)

Identifier: DOID:0111040
Synonyms: glycogenosis due to muscle phosphorylase kinase deficiency; glycogenosis type 9D; glycogenosis type 9E; glycogenosis type IXd; glycogenosis type IXe; glycogen storage disease due to muscle phosphorylase kinase deficiency
Parent terms: is a glycogen storage disease IX; is a X-linked recessive disease
